7-hydroxycoumarin
Homo sapiens, DSigDB

Evidence: PubChem bioassay activity

Targets (2):
- KLK7 (kallikrein related peptidase 7)
- ERAP1 (endoplasmic reticulum aminopeptidase 1): AC50_uM 12.14 uM
